Organism: Dictyostelium discoideum
Source: Gene Ontology annotations
Aspect: biological process
Evidence codes: IBA biological aspect of ancestor

Genes annotated directly (1):
- qprt (nicotinate-nucleotide diphosphorylase): involved in, IBA

GO term: quinolinate catabolic process
The chemical reactions and pathways resulting in the breakdown of quinolinate, the anion of quinolinic acid, also known as 2,3-pyridinedicarboxylic acid.
Identifier: GO:0034213
Synonyms: quinolinate breakdown; quinolinate catabolism; quinolinate degradation
Parent terms: is a dicarboxylic acid catabolic process; is a quinolinate metabolic process; is a pyridine-containing compound catabolic process
